# OVCA420

Organism: Homo sapiens
Source: Enrichr library DepMap CRISPR GeneDependency CellLines 2023
Set type: genes whose CRISPR knockout reduces the fitness of a cancer cell line
Resource: https://depmap.org/

Genes (602):
AARS2, ABHD11, ABHD17A, ACAD9, ACSL3, ADAD2, ADNP, ADRM1, ADSS2, AHCYL1, AIFM1, ALMS1, AP2A1, APOBEC3A, ARHGEF5, ARID1A, ARID4B, ARL4D, ARMC10, ARMC5, ARMC6, ARPC2, ARRB1, ASH2L, ASIC1,
ASPM, ASS1, ATMIN, ATOH8, ATP2B1, ATP5MC1, ATP5MC2, ATP5PF, ATP5PO, AURKAIP1, B3GNT2, B3GNT4, BAP1, BAZ1B, BCS1L, BICRA, BIRC6, BPNT1, BRAP, BRAT1, BRI3, BRMS1, BRPF1, BSN, C14orf119,
C17orf58, C1QBP, C1QTNF5, C22orf39, C9orf78, CABP4, CAD, CALHM1, CAMLG, CAND1, CASC3, CBX1, CCDC22, CCDC74B, CCDC9, CCS, CD164, CD2BP2, CD46, CDC25A, CDC25B, CDCA3, CDK2AP2, CDK5, CDK5RAP3,
CDK6, CEACAM6, CENPX, CEP131, CEP350, CEP55, CEP85, CFDP1, CHD2, CHKA, CHTF18, CHTF8, CIRSR, CITED4, CLK2, CLUH, CNOT2, CNOT7, COA3, COA5, COA6, COA7, COASY, COG2, COG4,
COG6, COG7, COQ2, COQ3, COX10, COX11, COX18, COX4I1, COX5B, COX6B1, COX6C, COX8A, COXFA4, CS, CSNK1D, CSNK2A3, CSPG4, CTDNEP1, CTDSPL2, CUL2, CYB561, CYB5R4, CYC1, DCAF15, DDA1,
DDX28, DHCR24, DHX30, DHX35, DLD, DLG5, DLST, DMRTA2, DNAJC30, DOT1L, DPH1, DROSHA, E2F3, EARS2, ECSIT, EDC4, EEF1A1, EEFSEC, EFR3A, EHMT2, EIF1AY, EIF3K, EIF3L, EIF4ENIF1, ELMO2,
ELOVL1, EMC4, ENDOG, ENO1, EPHA10, ERBB2, ERBB3, ETNK1, EXOC2, EXOC8, EXT1, EXT2, EXTL3, FAAP100, FAM117A, FAM120A, FAM229A, FARS2, FBLIM1, FBXL6, FCGR1A, FDX1, FOXA1, FOXC2, FOXL2,
FOXO3B, FURIN, GAB4, GATB, GATC, GCSH, GDPD2, GET1, GET4, GFM1, GFM2, GIGYF2, GLRX5, GLTP, GNB2, GNG4, GPATCH1, GRAP, H1-2, H1-7, H2AC25, H2AC7, H3-3B, HARS2, HAX1,
HCCS, HDAC5, HECTD1, HEXIM1, HID1, HIGD1B, HIGD2A, HLA-A, HLA-B, HNF1B, HNRNPA1, HNRNPA1L2, HPCAL1, HSD17B10, HSD17B4, HSF1, HSP90AB1, HSPA14, IBA57, ICE2, IDH3A, IGF1R, IGLON5, IKZF4, ILK,
IMMT, IMPDH2, INHBE, INS, INTS4, IPPK, IREB2, IRS2, ISCA1, ISYNA1, ITIH3, ITM2B, ITPK1, JPH4, JPT1, JUN, KAT2A, KAT6A, KCNA3, KCNJ14, KDM8, KIF14, KIF18B, KLF5, KMT2D,
KPNA2, KRT71, KRT8, KRTAP10-9, KRTAP17-1, KRTAP21-1, KRTAP5-1, KRTAP9-6, LAMTOR1, LARP6, LCE1F, LCE2C, LCE3C, LCMT1, LEMD3, LENG1, LENG8, LGALS3BP, LGALS9, LIAS, LIN9, LMNB1, LRRK2, LST1, LTAP1,
LTB4R, MAF1, MAP4K2, MBTD1, MBTPS2, MEAF6, MED10, MED16, MED19, MED24, METTL1, METTL17, MGAT1, MGAT2, MICOS10, MKRN1, MMGT1, MPHOSPH8, MPP3, MRPL12, MRPL14, MRPL17, MRPL18, MRPL19, MRPL2,
MRPL20, MRPL22, MRPL23, MRPL24, MRPL28, MRPL3, MRPL44, MRPL46, MRPL47, MRPL50, MRPL51, MRPL54, MRPL58, MRPL9, MRPS15, MRPS17, MRPS18B, MRPS2, MRPS25, MRPS26, MRPS28, MRPS30, MRPS31, MRPS35, MRPS6,
MRPS7, MSI2, MYB, MYBL2, MYG1, NACA2, NCOA4, NCOA5, NDE1, NDUFA1, NDUFA10, NDUFA13, NDUFA2, NDUFA5, NDUFA6, NDUFA8, NDUFA9, NDUFAF3, NDUFAF4, NDUFB1, NDUFB11, NDUFB2, NDUFB4, NDUFB5, NDUFB6,
NDUFB8, NDUFC1, NDUFS1, NDUFS2, NDUFS3, NDUFS7, NDUFV1, NFE2L2, NFE2L3, NFRKB, NFYA, NIPBL, NISCH, NPB, NPM1, NUP35, NXT1, OLFML3, P2RX4, PABIR1, PAPPA, PARS2, PC, PCDHGB2, PCM1,
PCNT, PCYT2, PDCD6IP, PDSS1, PDSS2, PDZD4, PEAR1, PET100, PFKFB4, PHF12, PHF23, PI4KB, PIK3CA, PITRM1, PKN2, PLCE1, PLEKHM1, PLEKHN1, PM20D1, PNISR, POLR3D, PPP1R27, PPP6C, PPP6R3, PRDM10,
PRDX2, PRORP, PRPF39, PRR22, PRR7, PRRC2A, PSMB11, PSRC1, PTAR1, PTCD1, PTH2, PTK2, PTMS, PTOV1, PTPRU, PXN, PYM1, QRICH1, QRSL1, RAB10, RAB7A, RAC3, RANBP9, RARS2, RBM10,
RBM12, RBM23, RBM4B, RBSN, RCC1L, RCOR1, REV3L, RHOA, RHOC, RICTOR, RILP, RING1, RNF123, RNF168, RNF26, RNF31, RNF40, RNF41, RPE65, RPL13A, RPL15, RPL21, RPL23A, RPL35A, RPL36A,
RPL6, RPL7L1, RPS10, RPS2, RPS6KA1, RPSA, RPUSD4, RRAGA, RRN3, RSRC2, RTTN, SAMD4B, SAP130, SCO2, SCYL1, SDC1, SDHA, SDHAF1, SDHB, SELENOH, SEMA3F, SETDB1, SHC1, SHLD2, SINHCAF,
SLC16A1, SLC16A5, SLC25A10, SLC25A28, SLC25A5, SLC2A1, SLC31A1, SLC33A1, SLC35A2, SLC39A10, SLC4A1AP, SLC4A7, SLC6A8, SLFNL1, SMARCA4, SMARCD1, SMARCD2, SMG1, SNRNP48, SNRPA, SNRPD3, SORL1, SOWAHC, SP1, SPINT1,
SPRR1B, SREBF1, SREK1, SRRM2, SSBP1, SSBP4, STK40, STRIP1, STX4, STXBP3, SUMO2, SYNCRIP, TACC3, TADA1, TADA3, TAF5L, TAF6L, TAFAZZIN, TAMALIN, TBL1XR1, TCERG1, TEDC1, TEDC2, TEPSIN, TEX44,
TFAP4, THOC6, TIE1, TIMM17A, TIMM8A, TKT, TLN1, TMEM11, TMEM127, TMEM276, TNPO1, TOMM70, TOR2A, TOX4, TRIM71, TRIM9, TRMT10C, TRNAU1AP, TSC22D2, TSPYL5, TTC39A, TTC7A, TUBB4B, TUBD1, TUBG2,
TUFM, TYRO3, UAP1, UBA6, UBAP2L, UBC, UBE2H, UBE2S, UBE2W, UBE2Z, UBR5, UFL1, UGP2, UMPS, UQCC3, UQCR11, UQCRQ, USP24, UXS1, VPS29, VPS4A, VPS4B, VPS52, VPS53, VPS54,
WAC, WARS2, WDR26, WDR36, WDR70, WDR73, WDR86, WWTR1, XAGE3, XYLT2, YEATS2, YPEL1, YWHAZ, ZACN, ZBTB24, ZC3H13, ZC3H4, ZFC3H1, ZFP36L1, ZFP36L2, ZFX, ZNF143, ZNF217, ZNF622, ZNF638,
ZNHIT1, ZYG11B
